# PTPRU

Organism: Homo sapiens
Source: miEAA, NPInter mature

microRNAs (68):
hsa-miR-106a-3p hsa-miR-106b-3p hsa-miR-1207-3p hsa-miR-1236-3p hsa-miR-1260a hsa-miR-1260b hsa-miR-1304-5p hsa-miR-139-3p hsa-miR-149-3p hsa-miR-151a-3p hsa-miR-17-3p hsa-miR-181b-5p hsa-miR-181d-5p hsa-miR-1913 hsa-miR-193a-3p hsa-miR-194-3p hsa-miR-199a-3p hsa-miR-199b-3p hsa-miR-20a-3p hsa-miR-20b-3p hsa-miR-21-3p hsa-miR-2110 hsa-miR-222-3p hsa-miR-3065-3p hsa-miR-3074-3p
hsa-miR-31-3p hsa-miR-3129-5p hsa-miR-3133 hsa-miR-3150a-3p hsa-miR-3201 hsa-miR-324-3p hsa-miR-330-3p hsa-miR-34a-3p hsa-miR-34b-3p hsa-miR-370-3p hsa-miR-4261 hsa-miR-4271 hsa-miR-4311 hsa-miR-4313 hsa-miR-4458 hsa-miR-4500 hsa-miR-491-3p hsa-miR-494-3p hsa-miR-518a-3p hsa-miR-518b hsa-miR-518c-3p hsa-miR-518d-3p hsa-miR-518e-3p hsa-miR-518f-3p hsa-miR-519d-3p
hsa-miR-520d-3p hsa-miR-524-3p hsa-miR-526b-3p hsa-miR-548p hsa-miR-548u hsa-miR-564 hsa-miR-582-3p hsa-miR-590-3p hsa-miR-615-3p hsa-miR-644a hsa-miR-7-1-3p hsa-miR-7-2-3p hsa-miR-769-3p hsa-miR-877-3p hsa-miR-921 hsa-miR-93-3p hsa-miR-940 hsa-miR-98-5p
